Transcription factor: CSRNP1 (cysteine and serine rich nuclear protein 1)
Species: Homo sapiens
Database: ChEA3 tissue library, adipose
Content: genes co-expressed with the factor in samples of this tissue

Co-expressed genes (300):
SOCS3 SLC25A25 JUNB FOSL2 NR4A1 TRIB1 SLC2A3 PPP1R15B ARID5A MYC MCL1 ADAMTS4 FOSB KLF4 DUSP1 NR4A3 SEMA4A ZFP36 NFKBIZ UBE2CP3 GADD45B RPL3P6 SERTAD1 MARK2P8 SELE
HBEGF ADAMTS1 PPP1R15A ALDH7A1P2 ETS2 RP11-16E23.4 C11orf91 PIM1 RPS16P5 SIK1 CHD1 PLK3 ZNF331 FOS NFATC2 C11orf96 BANF1P1 RFX2 PLSCR2 KDM6B NR4A2 EGR3 OSM MIDN LONRF3
C2CD4B RP11-631M6.3 SBNO2 DLC1 PDCD1 NAMPT ZNF460 NLRP3 GPRC5A PEBP1P3 THBD CXCL2 IER2 RP11-86K22.1 CTD-2036J7.1 ITPKC MAP3K8 ADAMTS9 BHLHE40 CDH19 EIF4EP1 TBX20 RP5-916O11.3 C3orf36 ACSM6
RP11-415I12.2 PDCL3P5 RPL12P31 APOLD1 RP11-43D4.2 ETF1P2 PPRC1 DUSP2 RP11-293A21.2 RP11-254B13.4 CEMIP2 RP11-367H5.8 JUN SOX17 LETM2 RP11-274J7.3 ELL SAMSN1 PDE4B BLZF2P CHSY1 C7 JMJD1C ATF3 TRA2B
RP11-571F15.2 RP11-745A24.1 RP11-486B10.4 RP11-391L3.5 CH507-42P11.8 NFKBID NFATC1 RP11-354B3.1 RP1-47A17.1 EGR1 RP11-436M15.1 RP11-384A12.1 AC096921.2 ARL5B RPS20P15 CREM USP36 GPRC5D IRF1 PRELID1P3 PLCG2 RP11-456P18.2 RPS20P22 CTC-232P5.4 EGR2
SLC25A44 CD69 PGAP1 CYSLTR2 IGHV2-26 RP11-392A14.9 RHOB RP11-668G10.2 AC073410.1 RRP12 ARID5B LMNA RPL4P6 IL4R CTD-2024I7.1 FCAR SPATA31G1 RP11-107K17.2 CEBPD CH17-60O17.5 SGK1 PNRC1 FBXW4P1 RGPD5 CH25H
RELT SLC11A1 AC002543.2 HIVEP1 TSC22D2 BACH1 ZNF415P1 MGAM TEDC1 IGKV1-33 MAT2A UPP1 ATP5PDP4 GSTM3P2 AC012314.19 TLNRD1 CCL2 MAP3K14 ARAP2 SUMO2P8 IGHV4-55 ADAM8 NFKBIA AF196972.3 KBTBD11-OT1
LDLR DYNLT4 MRPS33P2 IGHV3-64 VMP1 RNF122 LINGO3 FDPSP3 AC010240.2 SEMA4C KLF10 RP1-229K20.5 SPSB1 SLFNL1 QRFP IL17REL IGLV2-11 TAMALIN PLAUR TMEM14EP IGHA2 AKAP13 GATA6 TVP23CP1 IGHV3-21
RPL21P23 TAF4B ZBTB21 STAT3 RP11-47A17.2 RANBP2 MARCHF3 LIPN NFIL3 EDDM3CP IGHG2 TREML4 RP11-117N2.2 JUND RGS16 RP11-342F17.1 EVA1C IGHV3-33 RP5-979D14.1 CDC42EP2 COL4A4 IGHV4-61 ARC STAB1 IGLV1-40
GPR132 AL136097.1 AC073052.1 IGKV1D-13 CCL21 RP11-142L1.3 IGHA1 GAS7 IGLV1-51 IQCF2 CH17-212P11.4 AC005105.2 RP11-295B17.6 OR52N1 CRISPLD2 RP11-170L3.4 RP11-193I22.2 IGHV4-28 CDC42EP4 AREG TREM1 RCC2P6 NRSN1 TREH AC018463.4
UBR4 RP1-168P16.3 MTCO3P23 DUSP5 PNP AP004290.1 COL4A3 ZBTB43 CAP2P1 DDX21 ZC3H12A JMJD6 PRDX3P1 SPRY1 GCNT1P3 RP11-312B8.2 IGHV4-39 RP11-6J24.3 SH3TC1 RBMS1P1 IGLV3-21 RBPMSLP ANK2 AC141272.1 PER2
IGKV3-15 RHOU RP11-345I18.1 ATP6V0E1P1 EMP1 RP11-356I18.1 MROH5 IGLC1 TIPARP IGKJ5 NFKB1 IGHV1-2 IGLV3-19 TP53BP2 RP11-484L7.2 LRG1 UGCG DOT1L IGHV1-46 NDUFA3P2 RYR2 IGLV6-57 SDE2 RP11-420A21.1 IGLC7
